C17orf105
Homo sapiens, miEAA, miRTarBase mature

microRNAs (93):
- hsa-miR-10a-5p
- hsa-miR-10b-3p
- hsa-miR-10b-5p
- hsa-miR-1227-3p
- hsa-miR-1276
- hsa-miR-1285-3p
- hsa-miR-1304-3p
- hsa-miR-130b-5p
- hsa-miR-192-3p
- hsa-miR-196a-3p
- hsa-miR-2117
- hsa-miR-3150a-5p
- hsa-miR-3150b-5p
- hsa-miR-3163
- hsa-miR-3183
- hsa-miR-3187-5p
- hsa-miR-3190-5p
- hsa-miR-339-5p
- hsa-miR-33a-3p
- hsa-miR-3615
- hsa-miR-3672
- hsa-miR-3675-3p
- hsa-miR-371a-5p
- hsa-miR-371b-5p
- hsa-miR-372-5p
- hsa-miR-373-5p
- hsa-miR-3926
- hsa-miR-409-3p
- hsa-miR-4252
- hsa-miR-4279
- hsa-miR-4311
- hsa-miR-4330
- hsa-miR-4421
- hsa-miR-4426
- hsa-miR-4433a-3p
- hsa-miR-4480
- hsa-miR-4639-3p
- hsa-miR-4647
- hsa-miR-4662b
- hsa-miR-4684-5p
- hsa-miR-4698
- hsa-miR-4723-3p
- hsa-miR-4753-3p
- hsa-miR-4767
- hsa-miR-4768-5p
- hsa-miR-4793-3p
- hsa-miR-508-5p
- hsa-miR-5189-5p
- hsa-miR-548a-3p
- hsa-miR-548ar-3p
- hsa-miR-548az-3p
- hsa-miR-548c-3p
- hsa-miR-548e-3p
- hsa-miR-548f-3p
- hsa-miR-548s
- hsa-miR-5582-3p
- hsa-miR-5692a
- hsa-miR-5699-3p
- hsa-miR-570-3p
- hsa-miR-583
- hsa-miR-593-3p
- hsa-miR-605-5p
- hsa-miR-612
- hsa-miR-616-5p
- hsa-miR-627-5p
- hsa-miR-6512-3p
- hsa-miR-661
- hsa-miR-6720-5p
- hsa-miR-6732-3p
- hsa-miR-6769b-3p
- hsa-miR-6794-3p
- hsa-miR-6809-3p
- hsa-miR-6817-3p
- hsa-miR-6818-3p
- hsa-miR-6833-3p
- hsa-miR-6845-3p
- hsa-miR-6849-3p
- hsa-miR-6860
- hsa-miR-6864-3p
- hsa-miR-6873-3p
- hsa-miR-6895-3p
- hsa-miR-7110-3p
- hsa-miR-7111-3p
- hsa-miR-766-3p
- hsa-miR-7703
- hsa-miR-7977
- hsa-miR-8063
- hsa-miR-8070
- hsa-miR-8081
- hsa-miR-873-3p
- hsa-miR-924
- hsa-miR-937-5p
- hsa-miR-939-3p
